Gene list: somatic neuron(WBbt:0006752)
Species: Caenorhabditis elegans
Database: WormEnrichr library Anatomic Associations WormBase 2018
Set type: genes associated with an anatomical structure

Genes (622):
nep-1, ace-3, mau-2, ntc-1, lev-8, mdl-1, mgl-3, glr-5, unc-86, gon-1, abi-1, mab-21, gcy-25, cam-1, wdr-5.1, inx-9, dop-1, let-7, dyf-11, myrf-1, glb-33, ins-30, nmr-1, phip-1, kcc-2,
exp-1, rhy-1, ced-10, skat-1, lin-39, riok-1, bli-4, cdk-4, ins-17, cog-1, zig-3, glb-5, cat-1, mec-15, homt-1, vab-7, unc-46, lim-4, fmi-1, che-7, elt-1, nlp-1, nlp-12, glb-10, egl-5,
miz-1, eor-1, daf-1, ant-1.4, hlh-2, nca-2, ceh-13, lgc-55, ddr-2, gbb-1, unc-4, ins-28, scc-1, ser-5, rab-6.1, mec-7, unc-47, dcar-1, glb-24, ceh-43, glb-30, lin-12, madd-2, dop-4, sro-1,
unc-25, lis-1, sra-6, vang-1, inx-19, dkf-2, lin-29, unc-50, zig-1, glb-25, nfki-1, flp-21, ceh-20, daf-28, pxf-1, unc-18, pax-3, cdh-3, cdh-4, smp-1, ins-38, zig-2, cfi-1, unc-53, unc-63,
unc-77, mig-10, ida-1, ncam-1, nlp-7, lim-6, acr-14, mod-5, cst-1, acc-1, sad-1, inx-10, ace-2, lgc-37, flp-6, acr-8, ags-3, gab-1, lgc-58, F08G12.1, ceh-14, oig-3, top-1, ddr-1, daf-41,
cyd-1, vab-3, plr-1, gpa-12, flp-18, dop-2, aakg-5, acc-4, unc-129, mig-13, nkb-1, ast-1, egl-18, vab-8, npr-22, ncs-1, sax-3, klp-4, gcy-28, unc-36, unc-61, ins-1, cat-4, tba-8, vem-1,
tbc-8, blmp-1, inx-17, hid-1, igcm-2, egl-8, aakg-4, grl-6, nlp-14, crtc-1, scrm-3, wwp-1, inx-5, avr-14, lgc-57, ins-16, gfi-1, angl-1, twk-43, cyn-16, tdc-1, gcy-3, unc-7, lgc-53, tsp-7,
flp-8, inx-7, sel-8, mpz-1, cwn-2, ins-10, mab-5, lin-36, pxn-2, unc-41, egl-19, nhr-67, nhr-60, flp-1, pdf-2, kcnl-2, snet-1, ins-25, pag-3, swsn-4, ptc-3, ser-6, cul-5, Y55D5A.1, lron-9,
inx-2, glb-29, inx-8, lnp-1, rig-6, egl-4, egl-47, ceh-10, vav-1, pdf-1, ins-18, gcy-14, crim-1, twk-7, prkl-1, pha-4, tba-9, ins-15, did-2, svh-5, gpa-2, aptf-1, puf-8, coq-8, rig-1,
hst-2, twk-3, unc-17, sgk-1, ari-1.1, aex-6, pqe-1, nhr-46, nmy-2, ins-11, tyra-3, rab-5, hlh-16, ntr-2, plc-1, sfrp-1, ubq-2, hlh-14, aak-2, C01G6.4, cor-1, dkf-1, asna-1, dgk-1, inx-12,
npr-2, zig-4, feh-1, unc-1, pkc-1, dsh-1, ser-4, ttx-3, dmd-6, tab-1, ccch-1, ins-7, baz-2, rgs-2, flp-7, glb-23, glb-18, trp-1, wrk-1, glb-27, tiam-1, nck-1, usp-46, hlh-13, flp-12,
tba-1, gpa-8, glr-2, flp-22, sma-9, grk-2, ilcr-1, egl-6, bec-1, ins-8, glb-13, asic-1, snf-11, egl-43, ins-9, pfk-1.1, ztf-26, unc-69, unc-2, hasp-1, flp-10, ins-35, lin-32, lin-11, egl-13,
npr-3, zig-5, rsbp-1, nlr-1, gcy-13, inx-18, unc-16, syg-2, ZK792.1, gpa-14, slt-1, ins-13, unc-26, nlp-57, flp-5, unc-59, pacs-1, twk-16, ins-26, hst-6, hlh-3, acr-16, fntb-1, C35E7.11, rhgf-1,
flp-19, uev-3, lgg-1, ins-36, ptl-1, plx-1, arrd-4, sox-3, dyc-1, cnx-1, pak-1, xrn-2, sra-11, nphp-1, kvs-4, nkcc-1, hlh-29, sng-1, sem-4, gnrr-1, cex-1, let-418, egl-21, nlp-3, srab-4,
unc-9, dop-5, ceh-17, acr-12, mgl-1, chdp-1, C33D9.6, ceh-63, ser-1, ttx-7, nlp-22, glb-3, unc-29, gcy-35, sra-36, kal-1, atg-13, unc-62, nlg-1, gcy-18, rpm-1, uev-1, alr-1, pnc-1, npr-17,
qui-1, pbo-5, aha-1, unc-30, lin-14, sdn-1, sup-1, gcy-32, toe-2, twk-40, ncx-5, sup-9, glb-14, otub-1, dop-6, glb-4, glb-1, gcy-1, lin-4, unc-80, cpx-1, cca-1, paqr-2, ins-14, gpn-1,
clh-3, lite-1, unc-5, unc-3, cysl-1, unc-6, abl-1, bas-1, pdl-1, glp-1, dyb-1, syd-9, F23H11.4, let-60, nud-2, ins-5, exc-7, npr-4, tol-1, lgc-46, glr-4, ptps-1, sem-2, apl-1, unc-108,
mig-1, mec-12, add-1, glb-28, pef-1, mig-5, smi-1, mbr-1, ins-3, rhgf-2, gcy-33, cts-1, syg-1, ace-4, sax-7, lag-2, avr-15, ins-4, egl-30, alg-2, tbh-1, snf-3, bnc-1, nlp-11, daf-3,
vab-15, zig-8, C33A12.4, ahr-1, daf-12, frpr-18, rig-4, unc-93, tmc-1, ncr-1, dpy-14, nlp-9, jun-1, ndk-1, ret-1, lad-2, hst-3.1, pik-1, mec-6, gcy-29, frpr-4, efn-2, dgn-1, snr-5, unc-55,
twk-30, magi-1, acc-2, pig-1, glb-6, fax-1, hlh-34, gei-8, ppm-2, ugt-50, csk-1, ant-1.3, flp-3, tax-6, ife-4, dhhc-4, ifa-3, glb-21, dre-1, inx-3, dbl-1, ZK829.7, src-1, lim-7, sea-2,
egl-2, lect-2, casy-1, sox-2, tax-2, fkh-7, F49H12.4, unc-103, cwn-1, sop-3, C15C8.4, glb-22, rep-1, apa-2, ilcr-2, daf-9, kin-1, fshr-1, dyf-2, xnp-1, egl-46, cst-2, unc-79, C34F6.10, parg-1,
egl-36, unc-73, msi-1, rig-3, pry-1, tom-1, acr-2, uggt-1, sqr-1, nrx-1, ppk-3, gbas-1, lgc-35, mnm-2, ins-6, acr-15, npr-1, glb-17, ser-3, cank-26, aakb-1, nhr-83, inx-11, tap-1, kvs-1,
poml-1, mod-1, unc-32, gcy-2, unc-40, ser-2, nra-1, fos-1, vab-2, glr-1, nlp-15, ceh-12, ins-12, cho-1, sra-10, alg-1, lin-41, glb-20, acr-21, glb-9, unc-8, nhr-22, inx-13, C10C6.7, trp-4,
mom-2, sto-3, flp-11, mls-2, nphp-4, daf-16, mir-124, coel-1, goa-1, inx-6, eat-6, clec-38, ntr-1, F56A8.3, tph-1, spp-3, eat-4, del-1, mec-1, kin-19, twk-13, ctbp-1, gpa-16, memo-1, nhr-64,
cylc-2, pin-2, dop-3, flp-20, zag-1, ani-1, ceh-24, pdfr-1, eol-1, daf-4, madd-4, dhc-3, gpa-9, mua-6, clc-6, gcy-12, srab-12, nkat-1, unc-42, rig-5, glb-32, seb-3
